Organism: Caenorhabditis elegans
Source: WormBase anatomy annotations

Genes expressed here (5):
- sem-2 (Transcription factor sem-2): WBPaper00038130
- fozi-1 (Formin-homology and zinc finger domains protein 1): WBPaper00028855
- unc-130 (Forkhead box protein unc-130): WBPaper00053366
- lin-12 (lin-12/Notch intracellular domain): WBPaper00002277
- hlh-8 (Twist-related protein): WBPaper00003174

Structure: M.vrpa
post-embryonic cell of pedigree M.vrpa
Identifier: WBbt:0007196
Parent terms: is a post-embryonic cell
